Gene list: neurotransmitter transport (GO:0006836)
Species: Caenorhabditis elegans
Database: WormEnrichr library Coexpression Predicted GO Biological Process 2018
Set type: genes predicted for the term from their co-expression with genes already linked to it

Genes (200):
cdka-1, cab-1, trp-1, twk-17, snt-7, dgk-1, cccp-1, tax-6, mef-2, aat-5, slo-2, ubc-17, egl-47, nca-2, lron-14, rbf-1, sbt-1, aldo-1, cho-1, npr-27, unc-2, cpna-5, lgc-50, bug-1, zfh-2,
flp-7, ser-4, glr-3, sta-1, lgc-46, mec-4, snt-1, npr-3, mca-3, unc-18, npr-16, gar-2, dkf-2, mec-1, pde-4, rga-6, cmk-1, unc-9, ckr-2, twnk-1, cca-1, K11H12.9, unc-16, unc-14, cwp-5,
aex-6, nep-2, madf-9, jph-1, nlp-1, unc-25, gpa-7, egl-19, kin-29, lin-14, nlg-1, gpcp-1, cpna-4, klu-2, unc-49, unc-17, npr-28, rab-3, tmc-1, frm-3, egl-36, snn-1, gbb-1, gar-1, F54C9.7,
glr-5, rimb-1, ptl-1, daf-5, lgc-58, ceh-18, olrn-1, clip-1, unc-31, unc-73, daf-37, trp-2, tbc-16, egl-4, nlp-14, gcy-15, cdk-14, dop-5, dyn-1, flp-9, qui-1, pde-6, unc-43, tom-1, pde-3,
unc-104, egl-8, pkc-1, klu-1, hif-1, egl-2, odr-3, K09E9.4, gbb-2, flp-1, unc-36, flp-13, gpa-3, lin-18, slo-1, pdfr-1, dop-3, ida-1, nhr-6, unc-13, mgl-2, dop-6, pde-1, dop-1, unc-53,
npr-18, egl-21, hda-4, snt-3, lgc-39, marc-5, kin-1, pept-3, unc-58, ceh-17, ace-2, pck-1, unc-41, tyra-3, kcc-2, cha-1, amt-3, ist-1, abts-3, egl-10, kin-2, twk-39, lad-2, ubc-8, unc-103,
jnk-1, F21D12.3, plc-1, cal-4, unc-64, egl-3, unc-10, scd-2, ceh-14, ccb-1, dlk-1, flp-18, ckk-1, acy-2, unc-7, camt-1, gcy-28, avr-14, sol-1, mgl-3, nkb-1, ncr-1, sng-1, madd-4, ceh-24,
ubc-21, snt-4, unc-80, avr-15, eat-6, glc-3, F10E7.9, sad-1, kcnl-2, acr-19, tag-180, unc-79, syd-1, lgc-56, cfi-1, trk-1, ncx-4, aex-3, gnrr-4, tpa-1, tbc-8, grk-2, saeg-1, unc-77, dop-2
